bundle of His cell-Purkinje myocyte adhesion involved in cell communication
Mus musculus, Gene Ontology annotations

The attachment of a bundle of His cell to a Purkinje myocyte via adhesion molecules that results in the cells being juxtaposed so that they can communicate.

Identifier: GO:0086073
Parent terms: is a heterotypic cell-cell adhesion; is a cardiac muscle cell-cardiac muscle cell adhesion; part of bundle of His cell to Purkinje myocyte communication
Aspect: biological process
Evidence codes: IEA electronic annotation; ISO sequence orthology

Genes annotated directly: involved in, IEA; ISO (6):
Ctnna3, Dsc2, Dsg2, Dsp, Jup, Pkp2
